histone H3K4me/H3K4me2/H3K4me3 demethylase activity
Saccharomyces cerevisiae S288C, Gene Ontology annotations

Catalysis of the removal of a methyl group from a tri, a di or a monomethyl-lysine residue at position 4 of the histone H3 protein. This is a dioxygenase reaction that is dependent on Fe(II) and 2-oxoglutarate.

Identifier: GO:0034647
Synonyms: histone demethylase activity (H3-K4-me3 specific); histone demethylase activity (H3-trimethyl-K4 specific); histone H3-tri/di/monomethyl-lysine-4 demethylase activity
Parent terms: is a 2-oxoglutarate-dependent dioxygenase activity; is a histone H3K4 demethylase activity
Aspect: molecular function
Evidence codes: IBA biological aspect of ancestor; IEA electronic annotation

Genes annotated directly (1):
- JHD2 (histone demethylase): enables, IEA; IBA
